Disease: Ichthyosis Hystrix Gravior
Species: Rattus norvegicus
Database: Rat Genome Database disease ontology annotations
Identifier: DOID:9000839
Synonyms: IHL; Lambert type ichthyosis; Lambert type ichthyosis hystrix; Lambert type of ichthyosis hystrix; Porcupine man
Parent terms: is a papilloma; is a Ichthyosis Hystrix
Evidence codes: ISO sequence orthology

Genes annotated directly (1):
- Krt10 (keratin 10): ISO from OMIM; ISO from ClinVar PMID:25741868
